Organism: Mus musculus
Source: miEAA, GO Annotations indirect mature

microRNAs (1):
- mmu-miR-503-5p

microRNA set: luteinizing hormone receptor activity (GO:0004964)
